microRNA set: GO0072686 mitotic spindle
Species: Mus musculus
Database: miEAA, miRWalk GO mature

microRNAs (8):
mmu-miR-124-3p mmu-miR-133a-3p mmu-miR-17-5p mmu-miR-1a-3p mmu-miR-301b-3p mmu-miR-340-5p mmu-miR-541-5p mmu-miR-7b-5p
